decreased size of the eye
Xenopus tropicalis, Xenbase phenotype annotations

An abnormal reduction in the size of the eye.

Identifier: XPO:0103336
Synonyms: abnormally small eye

Genes whose perturbation gives this phenotype (14):
- clk1 (CDC like kinase 1): morpholino injection PMID:34146908
- tsg101 (tumor susceptibility 101): morpholino injection PMID:17112317
- shox2 (SHOX homeobox 2): mRNA injection PMID:20858598
- otx2 (orthodenticle homeobox 2): morpholino injection PMID:25005894
- lhx1 (LIM homeobox 1): morpholino injection PMID:25005894
- tyr (tyrosinase): CRISPR PMID:27219625
- clk2 (CDC like kinase 2): morpholino injection PMID:34146908
- bcor (BCL6 corepressor): morpholino injection PMID:17517692
- skida1 (SKI/DACH domain containing 1): morpholino injection PMID:17112317
- gsc (goosecoid homeobox): morpholino injection PMID:25005894
- hps6 (HPS6, biogenesis of lysosomal organelles complex 2 subunit 3): TALEN PMID:27595926
- crx (cone-rod homeobox): morpholino injection PMID:25005894
- trabd2a (TraB domain containing 2A): morpholino injection PMID:22726442
- mark2 (microtubule affinity regulating kinase 2): morpholino injection PMID:17112317
